AHR (aryl hydrocarbon receptor)
Homo sapiens, ChEA3 tissue library, ovary

Content: genes co-expressed with the factor in samples of this tissue

Co-expressed genes (300):
TMEM106B, PCMTD1, KLHL24, PLCG2, KANSL1L, ZNF148, ZBTB44, MAGT1, ZBTB41, PPEF2, DIPK2A, NRSN1, PATJ, NDUFB1, TMEM165, HIPK3, SNX13, PLLP, ZNF800, SFT2D2, HBP1, SACK1A, RICTOR, ZNF322, MFN1,
SLC33A1, SP3, ZBTB10, ZNF506, GLRX5, CARF, YIPF4, PABPC1P12, GPM6B, SKIL, OXR1, XIAP, CREBRF, SERP1, MAN1A2, STAG2, DPY19L4, ZNF354B, H2AC7, EIF4E3, GOLM2, ZNF623, ARMC10, ALG10B, KIAA1328,
PCNP, ATL2, H1-3, ARPC5, BLOC1S6, VCPIP1, FBXL5, PHC3, ZNF626, ZNRF2, ZNF737, STEAP2, AVL9, EPC1, NIPSNAP2, TIA1, LPP, DENND1B, PURB, SMAD2, RPS7, FNIP1, SLC35A5, AC005086.3, TP53INP1,
ATM, BIRC6, DDX6, SCAI, ZDHHC20, AC093826.1, NNT, REST, H1-2, PLA2G12A, NCKAP1, AL596220.1, PNRC1, ZNF680, CP, OMA1, TNFSF10, RIMBP3, COP1, ZNF644, RPAP2, RASEF, EDEM3, LPAR3, MTND6P25,
B3GNT2, AC084121.17, MTND5P33, AGO3, TC2N, COL11A2P1, AFTPH, MTCO3P39, MTND2P33, SUCO, RIMBP3C, ZNF451, SENP7, NAB1, ARL5A, CEP70, CLN5, ENPP4, TMEM67, ZNF124, FBXL3, CHODL, PPP4R2, XPO1, SLC25A40,
ZNF493, MBOAT1, ZNF292, ZNF518A, DENND4C, RP11-184J23.2, CEP192, KCTD12, PCMTD2, MAT2B, DNAJC10, RO60, ZNF708, SPAST, CPNE3, DCUN1D1, ACTR3BP2, CDC27P3, RSBN1L, ADD3, BMPR1A, ARHGAP12, MTND2P13, ZNF627, PDE12,
C21orf91, APPL1, MORC3, UBR2, MRPL42, AGL, ZNF254, VPS13C, BMPR2, SLC30A6, OSBPL10, MTCO1P49, MTATP6P23, CREB1, OR51P1P, NOPCHAP1, THADA, ARHGAP5, FEM1B, PHIP, TCP11L2, MAP3K1, ZNF208, WASL, SLC5A3,
CTNNB1, YTHDF3, PBRM1, LY75, MIPOL1, DBX2, AC018717.2, HLA-DQA1, ZMYM2, MOB1A, VPS50, ELF2, RBBP4, WIPI1, AC007326.1, TBL1XR1, SOD2, MTND5P17, AC010967.1, MTND2P15, ATP6V1A, MTND2P20, RP11-1E11.2, LIN7C, PRKCI,
FAABTP, ZNF770, ZYG11B, EXOC4, ZNF250, RIF1, ARHGEF3, DMXL1, LIFR, ACAP2, H2BC4, ATF7IP, ZMYM4, CTB-159G17.4, NDUFS1, SH3YL1, ZNF808, TNMD, ZMYM1, KCND2, ESR1, MTCYBP15, NDUFB5, SLC35A3, CT45A10,
SESN3, PPP4R3B, LMBRD2, MTCO1P8, PHF20L1, GBP4, PUS7L, MPP7, H4C6, LNPEP, ZNF704, ITGB8, SELENOP, CAPZA2, SAMD13, PPIP5K2, ZNF253, PPM1A, MTCYBP20, MGAT4A, PLXDC2, ZNF681, MTND6P20, ADAMTSL3, ZNF93,
IRF2BP2, GSX1, AL132640.1, STK33, RCN2, ENDOD1, MTND3P22, TMEM87B, HOOK3, MTND5P23, VLDLR, MARCHF1, CBX1P5, NRIP1, MTND5P29, UBN2, COL14A1, HACD4, MTND2P7, ZNF91, KRIT1, FRK, RNF152, DTX3L, PEX13,
OR10J9P, ZNF543, RP11-15J10.9, LRBA, ZNF33A, NAALADL2, IGHVII-30-43, RP11-59E19.3, DUX4L17, TOMM70, PIK3C2A, ZBTB11, IL1RAP, B3GALNT1, CHP2, NPAT, FAM228B, MAB21L3, SPG11, SLC44A1, ANKIB1, NEFMP1, CCDC125, RP11-740C1.2, FHIP2A
